GO term: negative regulation of t-circle formation
Species: Arabidopsis thaliana
Database: Gene Ontology annotations
Description: Any process that stops, prevents or reduces the frequency, rate or extent of t-circle formation.
Identifier: GO:1904430
Synonyms: down regulation of t-circle formation; down regulation of telomeric circle formation; down-regulation of t-circle formation; down-regulation of telomeric circle formation; downregulation of t-circle formation; downregulation of telomeric circle formation
Parent terms: is a negative regulation of DNA metabolic process; is a negative regulation of cellular component organization; is a regulation of t-circle formation
Regulates: negatively regulates t-circle formation
Aspect: biological process
Evidence codes: IBA biological aspect of ancestor

Genes annotated directly (1):
- AT1G79950 (RAD3-like DNA-binding helicase protein): involved in, IBA
